Organism: Homo sapiens
Source: miEAA, GO Annotations indirect mature

microRNAs (12):
- hsa-let-7a-5p
- hsa-let-7b-5p
- hsa-let-7f-5p
- hsa-miR-193b-3p
- hsa-miR-1976
- hsa-miR-377-3p
- hsa-miR-4279
- hsa-miR-4722-3p
- hsa-miR-5571-5p
- hsa-miR-5585-3p
- hsa-miR-6727-3p
- hsa-miR-6778-3p

microRNA set: betaine-aldehyde dehydrogenase activity (GO:0008802)
